GO term: copper-dependent protein binding
Species: Rattus norvegicus
Database: Gene Ontology annotations
Description: Binding to a protein or protein complex, in the presence of copper.
Identifier: GO:0032767
Parent terms: is a protein binding
Aspect: molecular function
Evidence codes: IEA electronic annotation; IPI physical interaction; ISO sequence orthology; ISS sequence or structural similarity

Genes annotated directly (3):
- Atox1 (antioxidant 1 copper chaperone): enables, IEA; ISO
- Atp7a (ATPase copper transporting alpha): enables, ISS; ISO
- Fkbp4 (FKBP prolyl isomerase 4): enables, IPI with Atox1 PMID:15133031
